Gene set: SKMEL24
Species: Homo sapiens
Database: Harmonizome dataset DepMap CRISPR Gene Dependency
Description: Melanoma cell line (Cancer Dependency Map)
Link: https://depmap.org/portal/cell_line/ACH-000822
Set type: cell line
Association: gene-cell line associations by sensitivity of cell line to gene knockdown
Measurement: relative cell proliferation

Genes (570):
C2CD5, ZNF827, NAA60, HPRT1, MPC2, LRRC8A, ALDH7A1, PPM1B, PPM1A, MPC1, DUSP6, SLC30A1, BCKDHA, OR51A7, FAM13B, PEA15, ANKRD30A, RPL3L, FIBP, PDCD10, GPT2, KDELR2, PPIL6, IP6K1, NFATC2,
TEX15, KCTD15, PCCA, BLZF1, TMEM101, VAC14, PODN, TLR3, PTPN12, UBE3C, MEOX2, LRRC8D, SPMIP2, LIF, NRXN1, SLC43A3, TRIM36, TXNDC8, CGGBP1, RIOK3, ZNF385B, FIG4, ATG7, CLIC6, PTPRN2,
PPIG, PRAMEF2, SLC35E4, DEPDC5, GLI2, NR2F2, LSP1, XPO6, VSNL1, KMT2C, DUSP4, EPG5, TMEM134, PDCD1, SP4, RFX1, PPP6R1, ITPRIPL2, CA14, GIMAP4, SKI, TMEM94, SLC18A1, GPR78, NMRK1,
SERGEF, EPCIP, SPOCK1, FMO5, JUND, KICS2, PABPN1L, ATP8A1, DCC, GLUL, ZFPM2, KRTAP19-1, ZNF341, LAMA2, TRPC7, POU4F2, NLGN2, VSTM2A, TMEM80, NR1D1, GUCY1B1, HTR1F, MEX3D, CNOT4, APIP,
KRT18, FAM167B, VGLL3, MYH3, INPP5J, CCS, IL23R, MMUT, TTC14, CDRT15L2, CAMP, RORB, FOXE1, RNF14, ETFDH, MAGEC2, TAS2R60, GALNT13, HSD17B13, DYNC2I1, OR52E6, CFAP96, ATG3, DHX57, KANSL1L,
MON2, ZNF654, TLR9, HSPA12A, LCE6A, PCDHGA12, IRF2BPL, ASB8, RNF125, PPP1R16B, BRINP1, CIMAP1D, SPRYD3, SLC17A6, KHDC4, RXFP1, SIRAL1, ZNF101, BRAF, LMAN1L, SLC39A1, HLA-DPA1, CD200, KIF1C, VWDE,
DACH2, TRIR, CLCF1, MYL4, PRPH, ZNF333, C20orf144, CHMP1A, GABRR2, BMP8A, STK40, G6PD, C1QTNF2, NDRG4, TNFRSF25, FHIP1A, ZFYVE16, HOXC9, SYNC, FCHO2, SLC1A5, PRR16, ST8SIA2, KRTAP26-1, CYB5R4,
RPL10L, C2orf69, ADGRL1, SYAP1, TMEM131, COL7A1, PRSS54, DMTF1, FRRS1L, TXNDC17, CLDN22, ABHD14B, PGM2L1, PRPSAP2, MTF1, TLCD2, EIF2AK4, OR10J5, TNS3, FAM3D, SOX10, KPTN, ATG9A, PLA2G2E, NR2C2,
ATG16L1, BCKDHB, FCGR3B, ZNF230, OR10T2, RCE1, MYPOP, PRSS8, SPNS1, PTPN3, SYNPR, ATG101, FKBP10, ETFA, CEP104, TSC1, GABRA1, KRT27, EGR3, SCAMP3, CRABP2, ANP32D, GXYLT2, FEV, LARP6,
SESN2, PDXK, ABCC11, CMTM4, KPLCE, PRDM2, ANKRD28, PRPF40B, HNRNPA0, C8B, ANO6, TTC39B, HSPB9, FOXP1, IFNE, UTS2, SLC13A1, COL23A1, STK24, PHF23, TMEM25, GPATCH2L, AMOTL1, IFRD2, ZNF155,
ZNF473, COP1, TMEM259, PDXP, OR1I1, PRTFDC1, GXYLT1, ADCY2, WIPI2, DNAAF19, ANKRD34A, DET1, ZBTB42, PPME1, ANO8, LMAN1, CACNA1G, ALKBH8, CDH8, EGLN1, ACHE, SPTBN2, MATR3, GALR3, HPS3,
CTTNBP2NL, COLGALT1, PSME3IP1, G6PC3, PCDHA11, SOCS5, SLC9A8, ATG10, MNDA, KIF20B, FAM170A, LYSET, PPM1G, PAX9, ILKAP, RP9, ESYT2, TLNRD1, IL2, KIF3A, DEFB114, NHSL3, ITM2B, ANXA10, PDYN,
IFNLR1, PDE3B, ITLN1, NFYA, NEURL4, DEF6, TTLL4, MYO9A, KRT34, HOXC12, PC, DCAF12L2, CHRAC1, DIPK2B, OR2H2, TMOD1, TSC2, KCTD4, INSYN1, SLC35B3, ACKR1, UQCC5, AMDHD2, OR13C3, PAGE2,
GRIK1, BLVRA, PCDHGA3, CGAS, TUSC2, TATDN1, UMODL1, MSANTD3, SPRYD7, LIPC, LOXHD1, OR56B1, TMEM132E, DRC3, PBX4, PRKACG, FBXO44, ALDH9A1, TMX4, FKBP11, UPP1, CLN6, EMSY, GIMAP7, PPTC7,
ECT2L, RIMOC1, TOR1AIP1, PPHLN1, ACOT12, PURA, CYP39A1, RAPGEFL1, MSI2, GJA8, ACY3, SLC35G5, GOT2, OR4S1, ADCY6, MS4A12, GIMAP2, MTA3, ZNF646, LCMT1, EPHB2, NEIL3, OR5AP2, ZNF687, LGALS1,
DUSP23, TTPAL, CTLA4, INO80D, PDHB, AGTPBP1, GLIPR1L2, POGZ, CNPY3, GTPBP3, REEP5, ELAVL1, ACSM2B, SHOC1, PI16, ARHGEF28, TMF1, SUSD1, SPRY4, STYXL1, RBM3, KCNN2, TICAM2, FBXO17, SOX9,
AGAP9, GPR4, UGT1A3, NOMO1, NUTM2F, CEACAM5, SIN3B, OR10AD1, PGM3, ASGR1, JADE3, CSRNP2, TAS2R40, RPUSD1, SUSD3, PLAU, CD300LB, USP38, RNF135, ITIH3, ITGB3, IL1RAP, INHBB, KEAP1, LCA5,
N4BP1, PPM1L, GPATCH8, DUSP26, INO80E, OR2A12, IHO1, IL1B, AZIN1, KRT28, SPRED2, SDR9C7, KIF12, SLAMF8, PCNP, ECH1, CLCN5, GSR, MARK2, PLA2G6, ACER1, MFAP3L, HTN1, RBM15B, SPMIP4,
DEDD2, NPPC, NMNAT1, KRTAP22-2, FCRL6, OLIG2, JPH2, PCNX1, PDZD4, PPP6R3, OSGIN2, PTPRM, CARMIL1, TRIM35, ZNF311, EML2, ZNF589, MPI, ATXN1, TSPYL5, GALNT10, ADCK1, OR7A5, DRGX, KLF9,
SPATA7, COL1A2, RIPOR3, DNAJC5, ACAD8, PPP6C, KRTAP6-2, PPP6R2, TSC22D1, ZMYND8, FAM193A, ZNF2, ACSS3, CEP350, TTC24, RPGRIP1L, TIPRL, ADRM1, FUT9, DNASE1L2, CXCL13, GSTA1, RNF175, SDC4, WAC,
IFT54, ADGRV1, PIRT, EPHA3, PAXIP1, PPP1R15A, ZNF439, BACH1, SALL1, RCN1, MN1, FAM124B, LYSMD4, ACSBG1, TMEFF2, LGALS9B, GPR135, PRICKLE2, AWAT1, AMOT, PPCDC, ZNF382, PPP4R1, BLTP3B, RGS9,
FCER1G, CNOT2, TOMM40L, HSDL1, CALCA, PFKFB4, VSTM2B, ACTR1B, TEX261, PKIB, EID3, OSBPL6, NUDT8, CCDC7, MSANTD1, NTS, ZUP1, SECISBP2, JAZF1, HDGFL3, LKAAEAR1, ABCG2, FMO2, PRAMEF4, PEBP1,
TSPAN16, NPRL2, INSL3, GGA1, TAF4B, CCDC124, CCDC85B, CLDN11, CNNM4, CFL2, TMTC4, FAM171A2, TP53TG5, OR5M11, LLGL1, NTSR2, UBE4A, AQP6, SCYL3, ZNF799
